Set: H3K9ac endothelial cell of umbilical vein hg19
Species: Homo sapiens
Database: Enrichr library ENCODE Histone Modifications 2015
Set type: genes marked by a histone modification in a cell type, from ChIP-seq
Resource: http://genome.ucsc.edu/ENCODE/downloads.html

Genes (2000):
ABAT, ABCB7, ABCC5, ABCD3, ABCG1, ABCG2, ABCG4, ABHD1, ACAD9, ACADL, ACADS, ACAT2, ACBD4, ACOT8, ACP1, ACP2, ACTA2, ACTR3C, ACVR1, ACY1, ADAM32, ADAMTS3, ADH5, ADISSP, ADPGK,
ADPRM, AFDN, AFF2, AFG3L2, AFTPH, AHCTF1, AHI1-DT, AHSA2P, AIDA, AIFM1, AIP, AKAP11, AKAP5, AKAP7, AKR7A2, ALAD, ALDH5A1, ALG10B, ALG8, ALKBH4, ALKBH6, AMACR, AMER1, AMIGO1, AMPH,
AMZ2, AMZ2P1, ANAPC1, ANKDD1A, ANKRD31, ANKRD33, ANKRD40, ANKRD45, ANKS3, ANO5, ANXA4, AOX1, AP1M1, AP3M1, AP5B1, AP5S1, APAF1, APBB3, APEH, APH1B, APIP, APMAP, APOBEC3B, APOM, ARAP1,
AREL1, ARFIP1, ARHGAP11A, ARHGAP12, ARHGAP26, ARHGAP42, ARHGAP45, ARHGAP5, ARHGDIB, ARHGDIG, ARHGEF10, ARHGEF11, ARHGEF17, ARHGEF37, ARHGEF39, ARID1A, ARID3A, ARID3B, ARID4A, ARID5B, ARL3, ARL6IP1, ARL6IP6, ARMC1, ARMC3,
ARMC7, ARMC9, ARMCX2, ARMH3, ARMH4, ARRB2, ARRDC1-AS1, ARSK, ARVCF, ASAH2B, ASAP3, ASB8, ASF1B, ASPSCR1, ASTE1, ASXL3, ATAD1, ATAD3A, ATF6, ATG10, ATG16L2, ATG2A, ATG2B, ATG9A, ATOSA,
ATP11A, ATP5ME, ATP5PB, ATP6V0D1, ATP6V1E1, ATRNL1, ATXN1, AUNIP, AUP1, AURKA, AUTS2, AZIN2, B3GALT4, B9D1, B9D2, BABAM2, BBLN, BBS9, BCAM, BCAS3, BCKDHB, BCL11A, BCO1, BEND3, BEND6,
BICC1, BICD2, BIRC2, BIRC3, BLOC1S3, BMAL1, BMF, BMP2K, BMPR1B, BMS1P4, BMX, BPGM, BPNT1, BRAP, BRF2, BRIX1, BROX, BRWD1, BSCL2, BSDC1, BST2, BTD, BTN3A1, BTN3A2, BUB1,
C11ORF48, C12orf75, C14orf93, C16orf46, C16orf86, C17orf107, C19orf33, C19orf44, C1GALT1C1, C1orf174, C1orf220, C1orf74, C1QTNF6, C1R, C22orf23, C2CD3, C2orf15, C2orf68, C3AR1, C3orf70, C3orf80, C4orf51, C5orf22, C6orf120, C8orf33,
C8orf82, C9orf78, CA11, CA12, CA5B, CABCOCO1, CACHD1, CACTIN-AS1, CALML4, CAMK2G, CAMK4, CAMKMT, CAPG, CAPN5, CAPS2, CARD16, CARD8-AS1, CARMIL3, CASK, CASP8AP2, CASTOR3P, CAT, CATSPERE, CBR1, CBS,
CBX2, CBY1, CCDC107, CCDC13, CCDC134, CCDC138, CCDC15, CCDC159, CCDC169, CCDC169-SOHLH2, CCDC174, CCDC180, CCDC181, CCDC184, CCDC24, CCDC28A, CCDC34, CCDC74A, CCN3, CCNA1, CCNE2, CCS, CCT6A2P, CCT7, CD24,
CD46, CD68, CD83, CDC123, CDC23, CDC25C, CDC26, CDCA5, CDIN1, CDK11A, CDK11B, CDK19, CDK20, CDK5RAP1, CDK8, CDK9, CDKL1, CDKL2, CDKN2AIP, CDO1, CDT1, CENATAC, CENPBD1P, CENPH, CENPK,
CENPN, CENPP, CENPQ, CEP104, CEP152, CEP162, CEP290, CEP70, CEP78, CEP83, CEP89, CETN3, CFAP119, CFAP20DC, CFAP44, CFAP68, CFAP77, CFAP97, CH25H, CHCHD1, CHCHD5, CHD8, CHFR, CHKA, CHMP1A,
CHMP2B, CHST6, CHTF18, CIAPIN1, CIMAP1C, CIMIP2B, CIMIP5, CIPC, CIRBP-AS1, CIRSR, CISH, CLCN7, CLDN23, CLP1, CLSTN1, CLSTN3, CLTCL1, CLU, CLYBL, CMC1, CMPK2, CMSS1, CNNM4, CNOT3, CNP,
COA1, COA6, COA7, COCH, COL6A1, COMMD3, COMMD3-BMI1, COPG1, COPS2, COPS7B, COQ9, CORO1A, COX4I1, COX5B, COX6A1, COX7A1, CPAP, CPE, CPED1, CPLANE2, CPNE2, CPQ, CPSF2, CPSF7, CREBBP,
CRELD2, CROCC, CRTC1, CRYL1, CSAD, CSRP2, CSTF1, CSTF2, CSTF2T, CTDP1, CTDSP1, CTNNBIP1, CTR9, CTSH, CUL9, CUTC, CYB561D1, CYB561D2, CYB5A, CYB5D2, CYBC1, CYP2J2, CYP2U1, CYP46A1, CYRIA,
CYRIB, DAGLA, DBNDD1, DCAF11, DCAF17, DCAF6, DCTN5, DDIT4L, DDR2, DDX12P, DDX19A, DDX23, DDX31, DDX50, DDX51, DDX54, DDX59, DEF8, DELE1, DEMA1, DEPDC5, DERL3, DGCR6L, DHRS3, DHX57,
DLX2, DMAC2L, DMXL1, DNAAF11, DNAAF5, DNAAF9, DNAH12, DNAH6, DNAH7, DNAH8, DNAJA3, DNAJB2, DNAJC10, DNAJC17, DNAJC18, DNAJC19, DNAJC27, DNAJC28, DNAJC3, DNAJC5, DNALI1, DOCK2, DOCK8, DOCK9, DOLK,
DPH3, DPH6, DPY19L3, DPY30, DRAM2, DRC1, DRC11, DSCC1, DTWD1, DTWD2, DTX3, DTX3L, DUSP15, DUSP3, DVL1, DXO, DYNC2H1, DYNLRB1, DYNLRB2, DYNLT2, DYNLT5, DYRK3, DZIP3, E2F4, EBF1,
ECD, ECM1, ECT2L, EDEM2, EEF1AKMT2, EEF1D, EEF1DP3, EEPD1, EFCAB13, EFCAB6, EFCAB7, EFEMP2, EGLN3, EHHADH, EHMT1, EID3, EIF1AD, EIF2B4, EIF2S3, EIF4ENIF1, ELFN2, ELL3, ELMOD3, ELOB, ELOF1,
ELP4, EMC3, EMC4, EMC7, EMC8, EMID1, EMILIN1, EML1, EML5, EMSY, ENDOV, ENKD1, ENO4, ENPP1, ENTPD3-AS1, EPG5, ERAL1, ERCC2, ERCC6L2-AS1, EREG, ERICH6, ERMAP, ERMARD, ERP44, ERRFI1,
ERVK13-1, ESR2, ESYT1, ETNK2, ETNPPL, EVI5, EXOC3, EXOSC1, EXOSC2, EXOSC7, F2RL3, F3, FAHD1, FAHD2A, FAHD2B, FAM111B, FAM114A2, FAM117B, FAM120B, FAM131C, FAM149A, FAM149B1, FAM156A, FAM168A, FAM185A,
FAM216A, FAM218A, FAM229B, FAM24B, FAM24B-CUZD1, FAM47E-STBD1, FAM86C1P, FAM86C2P, FAM86EP, FAM91A1, FANCD2, FAXC, FAXDC2, FBF1, FBN2, FBXL18, FBXL6, FBXL8, FBXO45, FCF1, FCHSD1, FCSK, FGF14-IT1, FHIP1A, FHIP1B,
FIGN, FKRP, FKTN, FLJ35024, FLT3LG, FLYWCH2, FN3K, FOXO4, FPGT, FPGT-TNNI3K, FRA10AC1, FRG1BP, FRMD4B, FUT2BP, FZD1, FZD3, GAB1, GAPDH, GARIN5A, GATAD2A, GATC, GATD3, GCN1, GDAP2, GEM,
GFM2, GFUS, GGT7, GGTA1P, GID8, GIN1, GK, GLIPR1L1, GLMN, GLMP, GLOD4, GLT8D2, GLYCTK, GMDS, GMPPA, GMPR2, GNA14, GNMT, GNPTG, GNS, GOLGA2, GOLGA8B, GOLIM4, GOLM2, GOLT1B,
GORAB, GOT1, GPALPP1, GPAM, GPN1, GPR108, GPR137C, GPR150, GPR3, GPRASP3, GPS1, GPT2, GRIPAP1, GSDMC, GSDMD, GSTCD, GSTM2, GSTM4, GTF2F1, GTF2H2C, GTF2H2C_2, GTPBP10, GTPBP4, GUSBP5, GYS1,
H2AC14, H2AC15, H2AC17, H2AC8, H2BC11, H2BC6, H4C8, HABP2, HACD4, HACL1, HAGH, HAR1B, HAS2, HAS3, HASPIN, HAX1, HDAC1, HDAC3, HDAC4, HDAC5, HDHD2, HEATR5B, HECTD2, HELB, HELQ,
HELZ, HEMK1, HERC3, HERC5, HES6, HEXIM2, HEY1, HIF1AN, HINT2, HIRA, HMSD, HNRNPA1L2, HOMEZ, HOXB2, HOXD1, HP1BP3, HRH1, HS2ST1, HS3ST1, HSD52, HSPA6, HTR1D, HTR2B, HTRA3, HYAL3,
IBTK, ICA1L, ICE1, ICOSLG, IDH3G, IDUA, IFI27L2, IFIH1, IFIT2, IFIT5, IFRD1, IFT172, IFT22, IFT27, IFT52, IFT54, IFT56, IGF1R, IGFBP6, IK, IKBKE, IKBKG, IL12A, IL33R, ILF2,
INAVA, ING2, ING3, INGX, INPP5F, INTS10, INTS14, INTS4, IQGAP2, ISL1, ISOC2, IST1, ITGA1, ITGA10, ITGA5, ITGA8, ITGB1BP1, ITGB3BP, ITM2C, IZUMO1, JAK2, JAZF1-AS1, JDP2, JMJD1C, KAT6B,
KATNIP, KAZALD1, KBTBD3, KBTBD4, KBTBD6, KCMF1, KCNF1, KCNJ11, KCTD10, KCTD11, KCTD14, KCTD15, KCTD18, KCTD19, KCTD20, KCTD5, KCTD7, KCTD9, KDELR3, KIAA0319, KIAA0825, KIAA1549, KIAA1586, KIAA1958, KIF11,
KIF20B, KIF9, KLF11, KLHDC1, KLHDC3, KLHDC9, KLHL17, KLHL18, KLHL32, KMT5B, KNOP1, KPTN, KRABD3, KRIT1, KRT10-AS1, KRTCAP2, KTN1, KYAT3, LARP7, LBX2, LCLAT1, LDLRAD4, LEO1, LETM1, LGALSL,
LIMA1, LIMCH1, LIMD2, LINC-PINT, LINC00092, LINC00471, LINC00475, LINC00486, LINC00954, LINS1, LLPH, LMNTD1, LNPEP, LOC100127983, LOC100128191, LOC100128288, LOC100128640, LOC100128822, LOC100129845, LOC100130522, LOC100130855, LOC100131347, LOC100132273, LOC100132352, LOC100132707,
LOC100133612, LOC100133957, LOC100134713, LOC100268168, LOC100271832, LOC100271836, LOC100287015, LOC100288122, LOC100289178, LOC100289341, LOC100289495, LOC100289511, LOC100294362, LOC100379224, LOC100499227, LOC100499484, LOC100505681, LOC100505738, LOC100506314, LOC100506385, LOC100506686, LOC100506844, LOC100506874, LOC100507053, LOC100507066,
LOC100507466, LOC100507589, LOC100507634, LOC144486, LOC148413, LOC149837, LOC158572, LOC202181, LOC254100, LOC255512, LOC283481, LOC284385, LOC284408, LOC284648, LOC284751, LOC285074, LOC285540, LOC338651, LOC339290, LOC339529, LOC339803, LOC387723, LOC391322, LOC399815, LOC400657,
LOC400752, LOC400891, LOC401397, LOC439949, LOC440288, LOC440600, LOC442421, LOC541471, LOC642846, LOC643542, LOC643923, LOC645166, LOC645431, LOC645513, LOC646762, LOC648987, LOC654342, LOC728024, LOC728084, LOC728323, LOC728392, LOC728613, LOC728752, LOC728819, LOC729177,
LOC729234, LOC730101, LOC730102, LOC91450, LOC92249, LPAR1, LPCAT3, LPCAT4, LPIN3, LPP-AS2, LRPPRC, LRRC14, LRRC40, LRRC49, LRRC75B, LRRC8B, LRRCC1, LRRIQ3, LRRK1, LRWD1, LSM3, LSM7, LTAP1, LTB4R, LUZP2,
LY6E, LYAR, LYPLA2, LYRM2, LYRM7, LYSMD1, LZTR1, M6PR, MACO1, MAD1L1, MAGI2, MAGOHB, MAN1B1, MAN2B1, MAN2C1, MANBA, MANSC1, MAP2K7, MAP3K13, MAP3K7, MAPKAPK3, MARF1, MARK2P9, MATN3, MAU2,
MBOAT1, MBOAT2, MBOAT7, MCAT, MCM10, MCMDC2, MCPH1, MCRIP2, MCRS1, MEAK7, MECR, MED11, MED25, MED28, MED29, MED7, MED8, MEGF9, MESTIT1, METTL13, METTL18, METTL21A, METTL25, METTL26, METTL27,
MFAP3, MFSD1, MFSD11, MFSD2B, MGC16703, MIA3, MICALL2, MICU2, MICU3, MIMS1, MIR155, MIR210, MIR2861, MIR3173, MIR3193, MIR330, MIR3936HG, MIR4471, MIR4479, MIR4497, MIR4665, MIR4738, MIR4748, MIR583, MIR628,
MIR636, MIR718, MIR933, MIS18A, MITF, MLF1, MLLT3, MMAA, MMP15, MMP7, MMUT, MOCS2, MON1B, MOSPD3, MPC1, MPHOSPH10, MPP3, MPPE1, MPST, MPV17, MPZL3, MRE11, MRGBP, MRM2, MRM3,
MRNIP, MRPL2, MRPL20, MRPL32, MRPL41, MRPL43, MRPL46, MRPL47, MRPL58, MRPS11, MRPS16, MRPS2, MRPS21, MRPS23, MRPS7, MRRF, MSH3, MST1R, MT1A, MT1X, MTERF1, MTERF4, MTF1, MTFR1, MTFR2,
MTG2, MTHFD2L, MTHFSD, MTIF2, MTMR1, MTMR11, MTOR, MTX1, MVD, MVK, MYB, MYBL1, MYCBP, MYO18A, MYO1D, MYO6, MYO9B, MYORG, MYPN, MZT1, N4BP2, NAA15, NAA40, NAA50, NAA60,
NALCN, NAPEPLD, NAPRT, NAV1, NBPF3, NCAPD3, NCKIPSD, NDOR1, NDUFA11, NDUFA2, NDUFA6, NDUFAF3, NDUFAF4, NDUFAF8, NDUFB11, NDUFB4, NDUFS3, NECAP1, NECTIN1, NEK11, NEK5, NEMP1, NEMP2, NEURL2, NFKBIZ,
NFS1, NFYA, NGLY1, NHLRC1, NICN1, NIPA1, NIPBL, NIPSNAP3B, NIT1, NIT2, NLN, NME4, NME5, NME6, NMI, NMRK1, NMT1, NOC4L, NOL8, NOP16, NPAT, NPHP3-AS1, NPY1R, NQO2, NRK,
NRROS, NSA2, NSUN3, NSUN7, NT5DC3, NTPCR, NUCB2, NUDT1, NUDT14, NUDT16L1, NUDT18, NUDT2, NUDT21, NUF2, NUFIP1, NUP107, NUP188, NUP93, NXT1, OAS1, OAS2, OFD1, OGFOD1, OGFOD3, OLFML2A,
OPHN1, ORC1, ORC3, OSBP2, OSBPL7, OSCP1, OSMR, OSTM1, OTULIN, OXLD1, OXSM, OXSR1, PABIR2, PABPC1L, PACS1, PAK1IP1, PAM, PAN2, PAPOLB, PAPSS2, PAQR5, PARD3B, PARP10, PARP16, PASK,
PATL1, PC, PCAT19, PCBD2, PCBP4, PCDH9, PCDHGA10, PCDHGA3, PCDHGB5, PCLO, PCYOX1, PCYT1A, PDAP1, PDCD10, PDCL3, PDE10A, PDE7A, PDGFA, PDGFRB, PDK1, PDK3, PECR, PEMT, PER2, PER3,
PEX1, PEX10, PEX12, PEX13, PEX26, PEX39, PFDN2, PFKFB2, PFKFB4, PGLS, PGM2L1, PHAF1, PHB1, PHF2, PHF5A, PHKA1, PHKB, PHLDA2, PHOSPHO2, PHOSPHO2-KLHL23, PHTF2, PIAS3, PIAS4, PICK1, PIGA,
PIGF, PIGK, PIGM, PIGP, PIGX, PIK3CA, PIK3CG, PIK3R2, PIP4P2, PITPNB, PITPNC1, PKDCC, PLA2G12A, PLA2G15, PLA2G4C, PLA2R1, PLCB1, PLCD1, PLCD3, PLCD4, PLD2, PLEK2, PLEKHA2, PLEKHA4, PLLP,
PLOD1, PLOD3, PMPCA, PMS2, PNKD, PNMA2, PNO1, PODXL, POLE, POLE4, POLG, POLH, POLQ, POLR1A, POLR1H, POLR2F, POLR2J, POLR2J3, POLR2K, POLR3C, POLR3F, POLRMT, POP4, POP5, PORCN,
PPCS, PPFIBP2, PPIL3, PPOX, PPP1R2, PPP1R21, PPP1R42, PPP2R3B, PPP2R3C, PPP2R5B, PPP6R1, PQBP1, PRCD, PRDM10-DT, PRDX5, PRECSIT, PRELID2, PREPL, PRH1-PRR4, PRKAA1, PRKAA2, PRKAB1, PRKAB2, PRKACB, PRKN,
PRKRIP1, PRMT5, PRMT9, PROX1, PRPF4, PRPSAP2, PRR15, PRR16, PRR29, PRR5, PRR5-ARHGAP8, PRRT3, PRSS12, PRSS35, PRTFDC1, PSMA2, PSMA7, PSMC3IP, PSMC4, PSMC5, PSMD5, PSME1, PTCD3, PTDSS1, PTER,
PTMS, PTPDC1, PTPN18, PTPN23, PTRH1, PTRH2, PWWP2B, PYCR1, PYGO2, QARS, QPCTL, QTGAL, QTRT2, RAB15, RAB1B, RAB27A, RAB27B, RAB33A, RAB3IL1, RAB4B, RAB4B-EGLN2, RAB5B, RAB6B, RABEPK, RABGGTA,
RABL2A, RABL2B, RAD1, RAD54L, RAD9A, RADX, RAET1G, RALBP1, RANBP2, RAP1GDS1, RAP2A, RAPGEF5, RAPGEF6, RARS2, RASA1, RASA2, RASGRF2, RASSF7, RBBP4, RBBP5, RBFA, RBM10, RBM23, RBM34, RBM42,
RBM7, RBMXL1, RBP1, RECQL, REEP2, RELA, RELL2, RETREG1, RETSAT, REV3L, RFC2, RFWD3, RFX1, RFX3, RGS10, RGS22, RGS7, RGS7BP, RHEBL1, RHOG, RHOT1, RHPN1-AS1, RIC1, RIC8A, RIN1,
RIPK3, RITA1, RMDN3, RMND5B, RNASET2, RNF123, RNF139, RNF167, RNF181, RNF182, RNF187, RNF20, RNF207, RNF213, RNF31, RNF32, RNF32-DT, RNGTT, RNLS, RNMT, RNU4ATAC, ROGDI, ROMO1, ROPN1L, RPA1,
RPF2, RPH3AL, RPL26L1, RPL39L, RPP25L, RPP40, RPS21, RPS25, RPS6KA4, RPS6KB1, RPUSD4, RRAGD, RSPRY1, RSU1, RTKN2, RTTN, RUNDC3B, RWDD3, S100PBP, SAMD12, SAMD9, SAMM50, SAMTOR, SANBR, SAPCD2,
SARS2, SAXO6, SCAF11, SCFD1, SCN1B, SCN9A, SCNM1, SCO1, SCPEP1, SCRIB, SCRN3, SDC2, SDF2, SDHAP3, SDHD, SEC11C, SEC16A, SEC22C, SEC23A, SEC24C, SEC61A2, SELENOM, SEMA3A, SEMA3G, SEMA6A,
SENP3, SENP3-EIF4A1, SEPSECS, SEPTIN7P2, SEPTIN7P9, SERAC1, SERGEF, SERHL2, SERINC5, SERP2, SETD3, SETD5, SETD6, SETDB2, SFT2D1, SGMS1, SGSM1, SH2B1, SH3BP1, SH3KBP1, SH3PXD2A, SH3RF2, SHARPIN, SHISA5, SHOC2,
SHPRH, SIK3, SIPA1L3, SIRAL1, SIRPB2, SIRT5, SKA3, SKP2, SLAIN1, SLAIN2, SLC10A3, SLC12A8, SLC16A13, SLC18B1, SLC19A1, SLC19A2, SLC22A23, SLC25A11, SLC25A12, SLC25A19, SLC25A25, SLC25A27, SLC25A29, SLC25A39, SLC25A42,
SLC25A45, SLC25A46, SLC26A2, SLC26A6, SLC2A4, SLC30A6, SLC33A2, SLC35E1, SLC35E2B, SLC37A2, SLC38A9, SLC39A11, SLC40A1, SLC49A3, SLC52A2, SLC5A6, SLC66A1, SLC66A1LP, SLC68A1, SLC6A9, SLC9A3-OT1, SLC9B1, SLEAR, SLF1, SLIRP,
SLIT2, SLX4, SMAGP, SMARCE1, SMG7-AS1, SMIM10L2B, SMIM20, SMIM26, SMPD1, SMPD2, SMYD2, SMYD4, SNAPC2, SND1, SNORA13, SNORA17A, SNORA26, SNORD12B, SNORD17, SNORD1A, SNORD25, SNORD45A, SNPH, SNRNP200, SNRNP25,
SNX14, SNX16, SNX17, SNX29, SNX32, SNX5, SOS2, SOX2, SP110, SP2, SPA17, SPAG4, SPAG5, SPAG5-AS1, SPAG7, SPATA2, SPATA24, SPATA32, SPATA33, SPATA4, SPATA6, SPATC1L, SPC25, SPCS1, SPECC1,
SPIN2B, SPIN3, SPMIP4, SPNS1, SPOCK3, SPRYD3, SPSB3, SPTSSB, SQSTM1, SRCAP, SRGAP1, SRM, SRSF11, SSBP1, SSH2, SSX2IP, ST3GAL4, ST3GAL5, ST8SIA6, STAG3L4, STARD5, STAT2, STEAP2, STIM1, STIP1,
STK11IP, STOML2, STRADB, STRN, STT3B, STX4, STX8, SUCO, SUGT1, SUMO3, SUOX, SUPT3H, SUPT5H, SUPT6H, SURF1, SURF2, SUV39H2, SUZ12P1, SVEP1, SWT1, SYF2, SYNM, SYT9, TACC3, TADA2B,
TAF10, TAF1A, TAF2, TAF5L, TAF6, TAF7, TAOK1, TAPT1, TAPT1-AS1, TARBP2, TBC1D10A, TBC1D22A, TBC1D9, TBC1D9B, TBCE, TBL1X, TBX3, TCEA3, TCEAL1, TCP11L2, TDG, TDRP, TECPR2, TEDC2, TEFM,
TEN1, TEN1-CDK3, TENT5A, TESK1, TESMIN, TEX22, TEX9, TFAM, TFAP2E, TFB1M, TFIP11, TFPI2, TGFA, TGFB1I1, TGFBI, TGFBR1, TGIF1, THADA, THAP10, THAP12, THAP4, THAP7-AS1, THAP8, THOC1, THOC5,
THOC7, THRB, THYN1, TIGAR, TIGD3, TIGD4, TIGD6, TIGD7, TIMM21, TIMM29, TIMM8B, TINF2, TIRAP, TLCD2, TLCD3A, TMCO4, TMED1, TMED10, TMED2, TMED4, TMEM106A, TMEM117, TMEM120B, TMEM126A, TMEM128,
TMEM138, TMEM140, TMEM143, TMEM147, TMEM14A, TMEM14B, TMEM150A, TMEM150C, TMEM156, TMEM160, TMEM169, TMEM179B, TMEM185B, TMEM203, TMEM230, TMEM240, TMEM243, TMEM25, TMEM35A, TMEM39B, TMEM45A, TMEM59, TMEM67, TMEM68, TMEM87A,
TMEM8B, TMPPE, TMSB4X, TMT1A, TMTC2, TMTC3, TMUB2, TNFAIP3, TNFSF12, TNFSF12-TNFSF13, TNFSF13, TNFSF9, TNS2, TOB2P1, TOLLIP, TOM1L2, TOP3A, TOR2A, TOR4A, TOX4, TPGS1, TPM2, TPM4, TPR, TRAK2,
TRAM1L1, TRAPPC13, TRAPPC14, TRAPPC2, TRAPPC2B, TRAPPC4, TRIAP1, TRIM14, TRIM25, TRIM41, TRIM44, TRIM45, TRIM7, TRIP4, TRIP6, TRMO, TRMT13, TRMT1L, TRMT61A, TRPC3, TRPV4, TSC2, TSNARE1, TSPAN8, TSR3,
TSTD2, TTC23L, TTC27, TTC28-AS1, TTC3, TTC38, TTC8, TTF1, TTLL7, TTLL9, TTPAL, TUBA8, TUBB2A, TUBGCP4, TUFM, TUT1, TUT4, TWNK, TXLNG, TYK2, TYMSOS, TYRO3, UBA6, UBA7, UBAC2-AS1,
UBALD2, UBAP2L, UBE2R2, UBE2V1, UBL5, UBR4, UBXN2A, UBXN8, UCKL1, UEVLD, UFL1, ULBP2, ULK3, UNC93B1, UQCR10, UQCR11, UQCRC2, URB1, URB2, USE1, USP18, USP2, USP20, USP24, USP28,
USP4, USP46, USP49, USP5, USP51, UTP25, UTS2B, VAMP1, VAV3, VCF1, VEZT, VIRMA, VMA21, VMP1, VPS11, VPS13B, VPS26C, VPS33A, VPS37C, VPS45, VPS4B, VPS50, VPS53, VRK3, VTI1A,
VTRNA2-1, WARS2, WASF1, WASHC2A, WASHC2C, WDFY3, WDPCP, WDR3, WDR45, WDR5, WDR62, WDR73, WDR75, WDR77, WDR83, WDR90, WDR91, WDSUB1, WHRN, WIZ, WSB2, WTIP, WWC2, XKR8, XPC,
YAE1, YBEY, YIPF1, YIPF2, YJU2, YRDC, YWHAH-AS1, ZBBX, ZBED11, ZBED5, ZBTB20, ZBTB45, ZBTB5, ZBTB6, ZC3H3, ZCCHC17, ZDHHC12, ZDHHC14, ZDHHC17, ZDHHC23, ZDHHC3, ZDHHC5, ZER1, ZFAND2B, ZFAND3,
ZFAND4, ZFHX2, ZFP28, ZFP30, ZFP37, ZFPL1, ZFYVE21, ZGRF1, ZHX2, ZMYND10, ZNF112, ZNF141, ZNF142, ZNF143, ZNF174, ZNF18, ZNF217, ZNF223, ZNF248, ZNF260, ZNF263, ZNF271P, ZNF284, ZNF286B, ZNF296,
ZNF3, ZNF300, ZNF300P1, ZNF302, ZNF321P, ZNF33B, ZNF347, ZNF382, ZNF391, ZNF395, ZNF397, ZNF420, ZNF429, ZNF443, ZNF451, ZNF460, ZNF461, ZNF48, ZNF496, ZNF501, ZNF510, ZNF527, ZNF528, ZNF529, ZNF540,
ZNF546, ZNF547, ZNF565, ZNF57, ZNF573, ZNF576, ZNF578, ZNF582, ZNF584, ZNF611, ZNF613, ZNF614, ZNF615, ZNF628, ZNF677, ZNF684, ZNF687, ZNF691, ZNF696, ZNF7, ZNF74, ZNF740, ZNF747, ZNF749, ZNF75A,
ZNF77, ZNF773, ZNF778, ZNF780B, ZNF783, ZNF784, ZNF789, ZNF79, ZNF8, ZNF81, ZNF815P, ZNF816, ZNF816-ZNF321P, ZNF837, ZNG1C, ZNG1E, ZNHIT1, ZSCAN22, ZSCAN30, ZSCAN32, ZSCAN9, ZSWIM2, ZSWIM5, ZSWIM7, ZZZ3
